# spliceosomal tri-snRNP complex assembly

Organism: Sus scrofa
Source: Gene Ontology annotations
Aspect: biological process
Evidence codes: IBA biological aspect of ancestor; IEA electronic annotation

The formation of a tri-snRNP complex containing U4 and U6 (or U4atac and U6atac) snRNAs and U5 snRNAs and associated proteins. This includes reannealing of U4 and U6 (or U4atac and U6atac) snRNAs released from previous rounds of splicing to reform the U4/U6 snRNP (or U4atac/U6atac snRNP) as well as the subsequent association of the U5 snRNP with the U4/U6 snRNP (or U4atac/U6atac snRNP) to form a tri-snRNP that is ready to reassemble into another spliceosome complex.

Genes annotated directly (3):
- USP4 (ubiquitin specific peptidase 4): involved in, IBA; IEA
- PRPF6 (pre-mRNA processing factor 6): involved in, IBA; IEA
- LOC100620274 (U5 small nuclear ribonucleoprotein TSSC4): involved in, IBA; IEA

Genes annotated directly: involved in, IEA (7):
PRP4K, PRPF19, PRPF3, PRPF31, PRPF8, SART3, Sus scrofa (pig) U4 spliceosomal RNA (ENSSSCG00000044578.1, ENSSSCG00030019557.1, ENSSSCG00045021534.1, ENSSSCG00055015279.1)

Complexes and other annotated entities (151):
- lncRNA (ENSSSCG00000041715.2): involved in, IEA
- lncRNA (ENSSSCG00000043655.2): involved in, IEA
- lncRNA (ENSSSCG00000045815.1): involved in, IEA
- lncRNA (ENSSSCG00000053769.1): involved in, IEA
- lncRNA (ENSSSCG00000054328.1): involved in, IEA
- lncRNA (ENSSSCG00000054918.1): involved in, IEA
- lncRNA (ENSSSCG00000057705.1): involved in, IEA
- lncRNA (ENSSSCG00000058691.1): involved in, IEA
- lncRNA (ENSSSCG00000062485.1): involved in, IEA
- lncRNA (ENSSSCG00005005456.1): involved in, IEA
- lncRNA (ENSSSCG00005013161.1): involved in, IEA
- lncRNA (ENSSSCG00005021448.1): involved in, IEA
- lncRNA (ENSSSCG00005025331.1): involved in, IEA
- lncRNA (ENSSSCG00005033860.1): involved in, IEA
- lncRNA (ENSSSCG00005034872.1): involved in, IEA
- lncRNA (ENSSSCG00005045051.1): involved in, IEA
- lncRNA (ENSSSCG00005045357.1): involved in, IEA
- lncRNA (ENSSSCG00005046202.1): involved in, IEA
- lncRNA (ENSSSCG00015006441.1): involved in, IEA
- lncRNA (ENSSSCG00015021571.1): involved in, IEA
- lncRNA (ENSSSCG00015024785.1): involved in, IEA
- lncRNA (ENSSSCG00015027307.1): involved in, IEA
- lncRNA (ENSSSCG00015034663.1): involved in, IEA
- lncRNA (ENSSSCG00015040877.1): involved in, IEA
- lncRNA (ENSSSCG00015054476.1): involved in, IEA
- lncRNA (ENSSSCG00015061671.1): involved in, IEA
- lncRNA (ENSSSCG00015061716.1): involved in, IEA
- lncRNA (ENSSSCG00015062623.1): involved in, IEA
- lncRNA (ENSSSCG00015066935.1): involved in, IEA
- lncRNA (ENSSSCG00015070089.1): involved in, IEA
- lncRNA (ENSSSCG00015072363.1): involved in, IEA
- lncRNA (ENSSSCG00025008192.1): involved in, IEA
- lncRNA (ENSSSCG00025021161.1): involved in, IEA
- lncRNA (ENSSSCG00025036077.1): involved in, IEA
- lncRNA (ENSSSCG00025047032.1, ENSSSCG00065072988.1): involved in, IEA
- lncRNA (ENSSSCG00025052213.1): involved in, IEA
- lncRNA (ENSSSCG00025055068.1): involved in, IEA
- lncRNA (ENSSSCG00030000389.1): involved in, IEA
- lncRNA (ENSSSCG00030011536.1): involved in, IEA
- lncRNA (ENSSSCG00030013230.1): involved in, IEA
- lncRNA (ENSSSCG00030022483.1): involved in, IEA
- lncRNA (ENSSSCG00030022542.1): involved in, IEA
- lncRNA (ENSSSCG00030025946.1): involved in, IEA
- lncRNA (ENSSSCG00030031721.1): involved in, IEA
- lncRNA (ENSSSCG00030032385.1): involved in, IEA
- lncRNA (ENSSSCG00030051929.1): involved in, IEA
- lncRNA (ENSSSCG00030053548.1): involved in, IEA
- lncRNA (ENSSSCG00030063092.1): involved in, IEA
- lncRNA (ENSSSCG00030068798.1): involved in, IEA
- lncRNA (ENSSSCG00030069648.1): involved in, IEA
- lncRNA (ENSSSCG00035033788.1): involved in, IEA
- lncRNA (ENSSSCG00035039685.1, ENSSSCG00055006412.1): involved in, IEA
- lncRNA (ENSSSCG00035058679.1): involved in, IEA
- lncRNA (ENSSSCG00035062481.1): involved in, IEA
- lncRNA (ENSSSCG00035062930.1): involved in, IEA
- lncRNA (ENSSSCG00035065859.1): involved in, IEA
- lncRNA (ENSSSCG00035066585.1): involved in, IEA
- lncRNA (ENSSSCG00035070067.1, ENSSSCG00065023188.1): involved in, IEA
- lncRNA (ENSSSCG00040012105.1): involved in, IEA
- lncRNA (ENSSSCG00040022104.1): involved in, IEA
- lncRNA (ENSSSCG00040027102.1): involved in, IEA
- lncRNA (ENSSSCG00040036730.1): involved in, IEA
- lncRNA (ENSSSCG00040039167.1): involved in, IEA
- lncRNA (ENSSSCG00040049517.1): involved in, IEA
- lncRNA (ENSSSCG00040049956.1): involved in, IEA
- lncRNA (ENSSSCG00040049974.1): involved in, IEA
- lncRNA (ENSSSCG00040074818.1): involved in, IEA
- lncRNA (ENSSSCG00040075295.1): involved in, IEA
- lncRNA (ENSSSCG00045005173.1): involved in, IEA
- lncRNA (ENSSSCG00045007986.1): involved in, IEA
- lncRNA (ENSSSCG00045020136.1): involved in, IEA
- lncRNA (ENSSSCG00045021255.1): involved in, IEA
- lncRNA (ENSSSCG00045026919.1): involved in, IEA
- lncRNA (ENSSSCG00045027355.1): involved in, IEA
- lncRNA (ENSSSCG00045036981.1): involved in, IEA
- lncRNA (ENSSSCG00050040503.1): involved in, IEA
- lncRNA (ENSSSCG00050044530.1): involved in, IEA
- lncRNA (ENSSSCG00050048646.1): involved in, IEA
- lncRNA (ENSSSCG00050049618.1): involved in, IEA
- lncRNA (ENSSSCG00050058604.1): involved in, IEA
- lncRNA (ENSSSCG00055002139.1): involved in, IEA
- lncRNA (ENSSSCG00055007667.1): involved in, IEA
- lncRNA (ENSSSCG00055012400.1): involved in, IEA
- lncRNA (ENSSSCG00055014053.1): involved in, IEA
- lncRNA (ENSSSCG00055017902.1): involved in, IEA
- lncRNA (ENSSSCG00055020197.1): involved in, IEA
- lncRNA (ENSSSCG00055025204.1): involved in, IEA
- lncRNA (ENSSSCG00055026543.1): involved in, IEA
- lncRNA (ENSSSCG00055030067.1): involved in, IEA
- lncRNA (ENSSSCG00060000388.1): involved in, IEA
- lncRNA (ENSSSCG00060002347.1): involved in, IEA
- lncRNA (ENSSSCG00060003787.1): involved in, IEA
- lncRNA (ENSSSCG00060015419.1): involved in, IEA
- lncRNA (ENSSSCG00060016096.1): involved in, IEA
- lncRNA (ENSSSCG00060016540.1): involved in, IEA
- lncRNA (ENSSSCG00060018882.1): involved in, IEA
- lncRNA (ENSSSCG00060028531.1): involved in, IEA
- lncRNA (ENSSSCG00060035881.1): involved in, IEA
- lncRNA (ENSSSCG00060058715.1): involved in, IEA
- lncRNA (ENSSSCG00060060449.1): involved in, IEA
- lncRNA (ENSSSCG00060070377.1): involved in, IEA
- lncRNA (ENSSSCG00060075853.1): involved in, IEA
- lncRNA (ENSSSCG00060075862.1): involved in, IEA
- lncRNA (ENSSSCG00060076223.1): involved in, IEA
- lncRNA (ENSSSCG00065006718.1): involved in, IEA
- lncRNA (ENSSSCG00065012814.1): involved in, IEA
- lncRNA (ENSSSCG00065023185.1): involved in, IEA
- lncRNA (ENSSSCG00065031701.1): involved in, IEA
- lncRNA (ENSSSCG00065035392.1): involved in, IEA
- lncRNA (ENSSSCG00065035422.1): involved in, IEA
- lncRNA (ENSSSCG00065036477.1): involved in, IEA
- lncRNA (ENSSSCG00065042125.1): involved in, IEA
- lncRNA (ENSSSCG00065066061.1): involved in, IEA
- lncRNA (ENSSSCG00065073328.1): involved in, IEA
- lncRNA (ENSSSCG00070011519.1): involved in, IEA
- snRNA (ENSSSCG00005000393.1): involved in, IEA
- U4 spliceosomal RNA (ENSSSCG00015038745.1): involved in, IEA
- U4 spliceosomal RNA (ENSSSCG00070027821.1): involved in, IEA
- U5 spliceosomal RNA (ENSSSCG00005001753.1): involved in, IEA
- U5 spliceosomal RNA (ENSSSCG00030044697.1): involved in, IEA
- U5 spliceosomal RNA (ENSSSCG00035004382.1): involved in, IEA
- U5 spliceosomal RNA (ENSSSCG00040064229.1, ENSSSCG00060014784.1): involved in, IEA
- U5 spliceosomal RNA (ENSSSCG00050019988.1, ENSSSCG00065054323.1): involved in, IEA
- U5 spliceosomal RNA (ENSSSCG00050034530.1): involved in, IEA
- U5 spliceosomal RNA (ENSSSCG00070010592.1): involved in, IEA
- U5 spliceosomal RNA (ENSSSCG00070011810.1): involved in, IEA
- U6 spliceosomal RNA (ENSSSCG00005000149.1): involved in, IEA
- U6 spliceosomal RNA (ENSSSCG00005000461.1): involved in, IEA
- U6 spliceosomal RNA (ENSSSCG00005000626.1): involved in, IEA
- U6 spliceosomal RNA (ENSSSCG00005018226.1): involved in, IEA
- U6 spliceosomal RNA (ENSSSCG00025000132.1): involved in, IEA
- U6 spliceosomal RNA (ENSSSCG00025014507.1): involved in, IEA
- U6 spliceosomal RNA (ENSSSCG00025016274.1): involved in, IEA
- U6 spliceosomal RNA (ENSSSCG00025018598.1): involved in, IEA
- U6 spliceosomal RNA (ENSSSCG00025044780.1): involved in, IEA
- U6 spliceosomal RNA (ENSSSCG00025060498.1, ENSSSCG00045014694.1): involved in, IEA
- U6 spliceosomal RNA (ENSSSCG00030041038.1): involved in, IEA
- U6 spliceosomal RNA (ENSSSCG00030051118.1, ENSSSCG00060047444.1): involved in, IEA
- U6 spliceosomal RNA (ENSSSCG00030071354.1): involved in, IEA
- U6 spliceosomal RNA (ENSSSCG00035060990.1): involved in, IEA
- U6 spliceosomal RNA (ENSSSCG00040033634.1): involved in, IEA
- U6 spliceosomal RNA (ENSSSCG00040074406.1): involved in, IEA
- U6 spliceosomal RNA (ENSSSCG00045025493.1): involved in, IEA
- U6 spliceosomal RNA (ENSSSCG00045025799.1): involved in, IEA
- U6 spliceosomal RNA (ENSSSCG00050052710.1): involved in, IEA
- U6 spliceosomal RNA (ENSSSCG00060029215.1): involved in, IEA
- U6 spliceosomal RNA (ENSSSCG00070003773.1): involved in, IEA
- U6 spliceosomal RNA (ENSSSCG00070004335.1): involved in, IEA
- U6 spliceosomal RNA (ENSSSCG00070019849.1): involved in, IEA
- U6 spliceosomal RNA (ENSSSCG00070023242.1): involved in, IEA
- U6 spliceosomal RNA (multiple genes): involved in, IEA

Identifier: GO:0000244
Synonyms: assembly of spliceosomal tri-snRNP; spliceosomal tri-snRNP assembly
Parent terms: is a spliceosomal snRNP assembly
